# KLHL24

Organism: Homo sapiens
Source: Enrichr library BioPlex 2017
Set type: proteins that physically interact with the named protein or belong to its complex
Resource: http://bioplex.hms.harvard.edu/

Genes (11):
- PDIA6 (protein disulfide isomerase family A member 6)
- KLHL28 (kelch like family member 28)
- CUL3 (cullin 3)
- UBE2M (ubiquitin conjugating enzyme E2 M)
- PCMT1 (protein-L-isoaspartate (D-aspartate) O-methyltransferase)
- BOC (BOC cell adhesion associated, oncogene regulated)
- PPP1R21 (protein phosphatase 1 regulatory subunit 21)
- RGS3 (regulator of G protein signaling 3)
- RBP4 (retinol binding protein 4)
- TGIF2LY (TGFB induced factor homeobox 2 like Y-linked)
- PDZK1 (PDZ domain containing 1)
